Thiel-Behnke corneal dystrophy
Drosophila melanogaster, Alliance of Genome Resources disease annotations

An epithelial-stromal TGFBI dystrophy that is characterized by recurrent erosions and honeycomb-shaped opacification located in the cornea, proteinaceous deposits in the anterior stroma and subepithelium, and progressive early vision loss, and has material basis in autosomal dominant inheritance of heterozygous mutation of transforming growth factor beta-induced gene located in chromosome 5q31.1, which encodes keratoepithelin. Abnormalities lead to increased protein deposition and disruption especially of Bowman's membrane of the cornea.

Identifier: DOID:0060455
Synonyms: anterior limiting membrane dystrophy type II; CDB2; CDTB; corneal dystrophy honeycomb-shaped; corneal dystrophy of Bowman layer, type II; corneal dystrophy of the Bowman layer, type 2
Parent terms: is a autosomal dominant disease; is a epithelial-stromal TGFBI dystrophy
Evidence codes: IEA electronic annotation

Associated genes (1):
- mfas (midline fasciclin): implicated via orthology, IEA based on TGFBI (Hsa)
